Organism: Homo sapiens
Source: ChEA3 tissue library, upper GI
Content: genes co-expressed with the factor in samples of this tissue

Co-expressed genes (300):
CTA-21C21.1, AC114814.2, BOLA3P1, RP11-557C9.1, AC005740.4, CTSLP6, RP11-29O6.2, FANCD2P2, AC090505.5, AL138706.1, RP1-313L4.4, RP4-593A12.1, KCNK9, VN1R46P, RP11-382J24.2, CTC-339O9.2, DPRXP1, COX7A2P2, EIF2S2P2, RP11-115A14.1, UBQLNL, TXNP6, DUXAP4, ENTHD1, RP11-467J12.2,
OR6C66P, ABBA01000934.1, GOLGA2P4, SOCS5P4, HSPE1P1, CTD-2110K23.1, CYCSP41, TBC1D3P5, MC5R, AC093166.2, NOS2P2, RNGTTP1, AC138028.1, CCIN, GJE1, RP11-696L21.2, AC007237.2, HIGD1AP11, RP11-189G24.2, PTGES3P2, RP11-79L9.2, RP11-779O18.4, TRGV9, FGF19, RP1-7G5.5,
TRIM48, GRIN2C, MEIOSIN, RP11-428I12.1, TOMM20P2, GET1P1, MTCO3P27, MTND2P5, CACNA2D4, RP13-347D8.7, AP000593.6, RPL7P34, CTD-3162L10.5, RP11-528A10.1, GLRX3P2, BCO1, CTD-2290C23.1, FDPSP6, CTC-463N11.1, RP11-349G13.2, PI16, OR7A15P, AC074290.1, RP11-241F15.1, SUB1P3,
CLRN3, RPL23AP78, RPS5P3, ANKRD36P1, ACTG1P22, GNPATP, PKD1L1, RP1-152L7.9, RP11-646J21.7, CCNT2P1, RP11-476M19.1, REM1, RP13-150K15.1, RP11-436P7.2, AC093826.1, RP11-1072N2.2, CTD-2275D10.2, RP11-76H14.2, RP3-495O10.1, MTND2P17, RP11-302F12.4, RP11-1081K18.1, OIT3, B3GAT3P1, RPS15AP25,
RP11-649E7.8, CLIC5, DIPK2B, PLAC8L1, ZNF971P, RP4-570O12.2, SLC25A5P8, RP11-158I9.1, AC007136.1, RP11-12A20.12, ATP5MGP3, ZNF33CP, RP11-506B6.5, RP11-57G22.1, RP11-23B7.4, TMEM88, MRPL57P3, TXNP1, MTND2P21, RPL19P11, EEF1E1P1, RP11-318G8.1, GIMAP7, RTL3, AL008723.1,
FABP4, B3GALNT2P1, AC009414.1, RP11-294J22.5, PPIAP25, HIGD1B, BFSP2, AC018512.1, HMGB3P14, RP5-1115A15.2, AC017083.2, RP11-77I22.4, RP11-566K11.2, CTD-2315A10.1, RP11-656G20.1, RPL12P47, RRM2P2, DCAF12L1, PALMD, ZNF366, CIAPIN1P, HTATSF1P2, RP11-83M16.1, TRGV6, SLCO6A1,
ENG, RP11-646I19.1, EMCN, MTND5P19, RP11-108B14.1, ACTBP12, RAMP3, ESAM, PDCD1LG2, AC243945.1, ATP5MKP1, CHCHD2P5, RPL7AP3, KB-1582A10.1, CCL14, ATP5PDP2, RP11-443F16.1, PPIAP1, RP5-854E16.2, SOD1P3, RP11-399N22.3, MYL6P3, RPL23AP39, RPL9P30, RPS6P7,
TERT, SKA2P1, CELA3A, CLEC14A, GOLGA6D, SLC25A5P6, ENTR1P1, AC083863.5, SAP18P3, RP11-384C12.1, HOXC9, FDPSP1, RP11-408I18.9, APLNR, FLT1, MYL6P1, RP11-1396O13.13, RP11-1110J8.1, OR1J1, RP11-305L7.5, RANBP3L, COX6B1P1, AC131056.6, RP11-573G6.2, MTND4LP19,
TXNP5, GABRD, RP11-322E11.1, CTB-147C22.3, ACRBP, RP11-112N19.1, ROBO4, GGTA1P, NCALD, RPL36AP21, COX4I2, RPL23AP6, COPS8P2, C1orf54, RP1-52D1.1, TIE1, RP1-72A23.3, TNFRSF4, RP11-274J2.1, EXOC3L1, AC092066.6, RXRG, RARRES2P8, VIM2P, TUBAP4,
ARHGAP36, ADAM3B, CTD-2062A1.2, TPT1P3, AC005255.6, IGFBP7, RP11-234P3.4, ICAM2, ZNF679, LPL, MT1L, COX6CP6, S100A11P2, CDH5, RP11-154P18.2, MRPS21P3, CD47, TSEN15P2, POU4F1, RP11-11C20.1, MT2P1, CD300LG, MTND5P15, QRSL1P1, RP11-49I11.2,
AC073325.2, GNG11, RP11-160C18.2, RPL7P36, PLXDC1, MEOX1, PLVAP, CHRNA10, CTSK, XXCOS-LUCA11.5, CTC-470C15.1, MEOX2, RAMP2, RP11-520P18.1, RPL5P33, IL32, RPL12P32, MTND2P19, RPL37P25, TECTA, BCL6B, CTD-2620I22.2, RP11-550A18.1, CTC-479C5.11, ITM2A,
PPIAP24, AC002069.5, PPIAP10, CETP, FAM167B, KCNJ8, AC079354.6, CRIP2, BGN, RPS26P35, RPL23AP32, RPS26P8, AC110299.5, MTND3P25, RP11-301G23.1, RP11-718B12.5, SLC26A7, RP5-827C21.1, RP11-756G12.1, ADCY4, TEX14BP, RPS12P5, AC011380.8, RP11-330H6.5, RP11-269M20.1

Transcription factor: TGIF2LX (TGFB induced factor homeobox 2 like X-linked)
